Organism: Mus musculus
Source: miEAA, miRBase Cluster precursor

microRNAs (2):
- mmu-mir-3470a
- mmu-mir-7040

microRNA set: chr6 83049711 83090387
